Gene list: differentiationassociated
Species: Homo sapiens
Database: Harmonizome dataset GeneRIF Biological Term Annotations
Set type: biological term
Association: gene-biological term associations from literature-supported statements describing functions of genes
Measurement: association by literature curation

Genes (18):
CASP14, IFIH1, ITGB1, CXCL10, PRKCD, ITGA3, AKR1C3, FURIN, MAVS, JUN, PRDM1, CASP3, ROBO3, IFIT1, CDKN1B, CEBPB, TLR2, GDAP1
